Gene set: UBE2N
Species: Homo sapiens
Database: Harmonizome dataset Pathway Commons Protein-Protein Interactions
Description: ubiquitin-conjugating enzyme E2N. The modification of proteins with ubiquitin is an important cellular mechanism for targeting abnormal or short-lived proteins for degradation. Ubiquitination involves at least three classes of enzymes: ubiquitin-activating enzymes, or E1s, ubiquitin-conjugating enzymes, or E2s, and ubiquitin-protein ligases, or E3s. This gene encodes a member of the E2 ubiquitin-conjugating enzyme family. Studies in mouse suggest that this protein plays a role in DNA postreplication repair. [provided by RefSeq, Jul 2008] (NCBI Entrez Gene Database, 7334)
Link: http://www.ncbi.nlm.nih.gov/gene/7334
Set type: interacting protein
Association: protein-protein associations from low-throughput or high-throughput protein-protein interaction data
Measurement: association by data aggregation

Genes (1334):
AARS1, ABCF1, ABCF3, ACACA, ACADVL, ACAT1, ACBD5, ACIN1, ACLY, ACO2, ACOT13, ACP1, ACSL3, ACSL5, ACTB, ACTBL2, ACTL6A, ACTN4, ACTR1A, ACTR2, ACTR3, ADAP1, ADD1, ADD3, ADNP,
AFDN, AFG2A, AFG2B, AGFG1, AGPS, AHNAK, AIMP2, AIP, AKAP8, AKR1C1, AKT1, ALDH1B1, ALDOA, ALYREF, AMFR, ANAPC1, ANAPC2, ANAPC7, ANLN, ANP32B, ANXA1, ANXA11, ANXA2, ANXA7, AP1B1,
AP2A1, AP2A2, AP2B1, AP2M1, AP2S1, AP3B1, AP3S1, APBB1IP, API5, APOBEC3C, AQR, ARAP1, ARCN1, ARF1, ARF3, ARF4, ARF5, ARF6, ARFGEF2, ARFIP1, ARGLU1, ARHGAP1, ARHGAP8, ARHGEF1, ARHGEF2,
ARID1A, ARIH1, ARIH2, ARK2C, ARL1, ARL2, ARPC3, ARPC4, ATM, ATP1A1, ATP5F1A, ATP5F1B, ATP5F1C, ATP5PO, ATP6V1B2, ATP6V1H, ATR, ATRX, AURKA, AURKB, B3GAT3, BABAM1, BAG2, BAG3, BAG6,
BARD1, BAZ1A, BCAS2, BCL10, BCL7C, BCLAF1, BFAR, BID, BIRC3, BIRC8, BLM, BMP2K, BOLA2, BRCA1, BRD2, BRD4, BRD7, BRD8, BRIX1, BROX, BTAF1, BUB1, BUB1B, BUB3, BYSL,
BZW1, BZW2, C1QBP, CACYBP, CADPS2, CAND1, CAP1, CAPG, CAPZA1, CAPZB, CARD10, CARD11, CASP14, CBX3, CCNB1, CCNT1, CCT2, CCT3, CCT4, CCT5, CCT6A, CCT7, CCT8, CD14, CD40,
CD9, CDC16, CDC20, CDC23, CDC27, CDC5L, CDC73, CDH1, CDK1, CDK12, CDK2, CDK3, CDK9, CDKN2AIP, CELF2, CFL1, CHD1L, CHD3, CHD4, CHD7, CHD8, CHEK1, CHERP, CHFR, CHMP2A,
CHMP4B, CHUK, CKAP5, CLASP1, CLIC1, CLIC2, CLIC5, CLINT1, CLNS1A, CLP1, CLTB, CLTC, CNBP, CNN2, CNOT1, CNOT10, CNOT12, CNOT3, CNOT4, CNOT9, CNTN2, COMT, COPA, COPB1, COPB2,
COPE, COPG1, COPG2, COPS3, COPS5, COPS6, CORO1B, CORO1C, CPNE1, CPNE3, CPNE7, CPSF1, CPSF2, CPSF3, CPSF4, CPSF6, CPSF7, CPT1A, CSE1L, CSK, CSNK1A1L, CSNK2A1, CSNK2B, CSTF3, CTNNA1,
CTNNB1, CTNND1, CTTN, CUL1, CUL3, CWC15, CYFIP1, CYTH1, CYTH2, CYTH3, DAB2, DCTN1, DCTN2, DDB1, DDX1, DDX17, DDX18, DDX19A, DDX19B, DDX21, DDX23, DDX39A, DDX39B, DDX3X, DDX41,
DDX42, DDX46, DDX47, DDX5, DDX6, DEPDC7, DHX15, DHX30, DHX8, DHX9, DIAPH1, DIAPH3, DIDO1, DIMT1, DLD, DMAP1, DNAJA1, DNAJB1, DNAJB6, DNAJC13, DNM1L, DNM2, DOCK1, DOCK2, DOCK5,
DOCK8, DPF2, DRG1, DSP, DSTN, DTX1, DTYMK, DUSP23, DYNC1H1, DYNC1I2, DYNC1LI1, DYNC1LI2, DZIP3, E2F1, EBNA1BP2, ECPAS, ECT2, EDC4, EEF1A1, EEF1B2, EEF2, EEFSEC, EFTUD2, EHD1, EHD4,
EHMT1, EIF2B4, EIF2D, EIF2S1, EIF2S2, EIF2S3, EIF3B, EIF3E, EIF3F, EIF3G, EIF3H, EIF3I, EIF3K, EIF3L, EIF4A1, EIF4A2, EIF4A3, EIF4G2, EIF4H, EIF5, EIF5B, EIF6, ELAVL1, ELF2, ELP1,
EMD, EMG1, ENAH, ENO1, EPB41, EPB41L2, EPB41L3, EPCAM, EPN1, EPPK1, EPS15, EPS8L2, ERAL1, ERAP1, ERCC1, ERCC6L, ERLIN2, ESYT1, ESYT2, ETF1, ETHE1, ETV6, EWSR1, EXOC1, EXOC2,
EXOC3, EXOC4, EXOC5, EXOC7, EXOSC10, EXOSC6, F12, FAF1, FANCD2, FANCI, FAR2, FARSB, FASN, FAU, FDFT1, FEN1, FERMT1, FERMT3, FHOD1, FIP1L1, FLNA, FLNB, FLOT1, FLOT2, FN1,
FNTA, FSCN1, FUBP1, FUS, FYTTD1, G3BP1, G3BP2, G6PD, GALE, GAPDH, GAR1, GART, GATAD2A, GATAD2B, GCN1, GDI2, GEMIN4, GEMIN6, GLRX3, GLUD1, GMPS, GNA14, GNAI3, GNAS, GNB1,
GNB3, GNPAT, GOLGB1, GPS2, GSDME, GSPT1, GSTK1, GSTO1, GTF2I, GTF3C1, GTF3C2, GTF3C3, GTF3C4, GTF3C5, GTPBP1, GTPBP4, GULP1, H1-5, H2AC1, H2AX, H2AZ2, H2BC11, H2BC12L, HADHA, HADHB,
HAUS7, HBG1, HBS1L, HDAC1, HDAC2, HDLBP, HELLS, HERC2, HIC2, HIP1R, HIRA, HLA-A, HLA-B, HLA-H, HLTF, HMGA1, HMGB1, HMGB2, HMX2, HNF4A, HNRNPA0, HNRNPA1, HNRNPA2B1, HNRNPA3, HNRNPAB,
HNRNPC, HNRNPD, HNRNPDL, HNRNPF, HNRNPH1, HNRNPH2, HNRNPK, HNRNPM, HNRNPR, HNRNPU, HSD17B4, HSDL2, HSP90AA1, HSP90AB1, HSP90B1, HSPA12A, HSPA1B, HSPA1L, HSPA2, HSPA4L, HSPA5, HSPA6, HSPA8, HSPB1, HSPD1,
HSPE1, HSPG2, HTATSF1, HUWE1, IDI1, IGF2BP3, IGF2R, IK, IKBKB, IKBKE, IKBKG, ILF2, ILF3, ILK, IMMT, IMPDH2, INTS1, INTS12, INTS13, INTS3, INTS6, INTS8, IPO4, IPO5, IPO7,
IPO9, IQGAP1, IRAK1, IRAK4, IRF7, ISG15, ITCH, ITGA4, ITGA5, ITGA6, ITGAV, ITGB1, ITGB4, ITPK1, KANK2, KANSL1, KARS1, KDM1A, KHDRBS1, KIDINS220, KIF11, KIF21A, KIF27, KIF2C, KIF4A,
KIF5B, KIFBP, KMT2D, KNL1, KPNA1, KPNA2, KPNB1, KRAS, KRT1, KRT10, KRT18, KRT2, KRT31, KRT5, KTI12, LAS1L, LASP1, LBR, LCP1, LDHA, LDHB, LDLRAP1, LENG9, LGALS1, LGALS3,
LGALS4, LIMS1, LLGL2, LMNA, LMO7, LRBA, LRPPRC, LRRC1, LRRC40, LRRC47, LRRC59, LRSAM1, LRWD1, LSM12, LUC7L2, LY96, LYPLA2, MACF1, MAD1L1, MAGED2, MAGEE2, MALT1, MAP2K2, MAP2K3, MAP2K4,
MAP2K7, MAP3K1, MAP3K7, MAP4, MAP7, MAPK1, MAPRE1, MARCHF5, MARCHF7, MARCKSL1, MARK2, MATR3, MBD3, MCM2, MCM3, MCM4, MCM6, MDC1, MDH2, MDM2, MDN1, MED12, MED12L, MED16, MED4,
MELK, METTL13, MFN2, MIB1, MIB2, MID1, MID2, MKRN3, MLF2, MLH1, MLKL, MORF4L1, MORF4L2, MPP1, MPP2, MRE11, MRPL13, MRPL43, MRPS23, MRPS28, MRPS34, MRPS6, MRTO4, MSH2, MSH6,
MSI2, MSN, MTA2, MTA3, MTREX, MVP, MX1, MYBBP1A, MYC, MYD88, MYH10, MYH14, MYH9, MYL12B, MYL4, MYL6, MYLIP, MYO15B, MYO18A, MYO1E, NAA15, NACA, NACC1, NADSYN1, NAPA,
NAPG, NARS1, NAT10, NBN, NCAPD2, NCAPG, NCAPH, NCBP1, NCOR1, NCOR2, NDC80, NDUFA2, NDUFA5, NDUFA9, NDUFS1, NDUFS3, NDUFV2, NECAP2, NEDD4L, NELFB, NELFCD, NF1, NFIC, NFKB2, NFX1,
NHP2, NIBAN2, NIPBL, NIPSNAP1, NIPSNAP2, NME2, NOD1, NOD2, NOLC1, NONO, NOP58, NPM1, NR2C2, NR2F2, NR2F6, NRF1, NRG1, NSDHL, NSF, NSUN5, NTPCR, NUCLEOLIN, NUDC, NUDT21, NUDT4,
NUF2, NUP107, NUP153, NUP155, NUP188, NUP205, NUP210, NUP37, NUP93, OLA1, ORC2, ORC3, OTUB1, OTUB2, OXSR1, PA2G4, PABPC1, PABPN1, PAFAH1B2, PAFAH1B3, PAICS, PAK1, PAK4, PARP1, PARP4,
PARVA, PARVB, PAXIP1, PBRM1, PC, PCBP1, PCBP2, PCCA, PCCB, PCF11, PCNA, PCNT, PDAP1, PDCD10, PDCD5, PDCD6, PDCD6IP, PDHB, PDIA6, PDLIM5, PDLIM7, PDPK1, PDS5A, PDZD8, PELI1,
PELI2, PELI3, PELO, PELP1, PFKL, PFKM, PFKP, PGAM1, PGAM5, PGK1, PHB1, PHGDH, PHLDB1, PI4KA, PICALM, PIGS, PIK3R4, PINX1, PITPNB, PJA2, PKM, PKN2, PKP3, PLEC, PLEK2,
PLK1, PLLP, PLRG1, PLS1, PNN, POGZ, POLD1, POLE, POLR1C, POLR2A, POLR2C, POLR2E, POLR3D, POLR3E, POTEE, PPFIA1, PPID, PPIH, PPM1D, PPP1CA, PPP2CA, PPP2R1A, PPP2R1B, PRCC, PRDX1,
PRDX3, PRDX6, PRKAB1, PRKAG1, PRKCB, PRKCQ, PRKDC, PRKN, PRMT1, PRMT5, PRP4K, PRPF19, PRPF3, PRPF4, PRPF40A, PRPF6, PRPF8, PRPS2, PSMA2, PSMA3, PSMA5, PSMA6, PSMB1, PSMB2, PSMB3,
PSMB5, PSMB6, PSMC1, PSMC2, PSMC3, PSMC4, PSMC5, PSMC6, PSMD1, PSMD11, PSMD12, PSMD13, PSMD2, PSMD3, PSME3, PSMG1, PSMG2, PSTPIP2, PTBP1, PTBP2, PTBP3, PTGES2, PTGES3, PTPN11, PTPN9,
PUF60, PUM1, PUM2, PURA, PWP1, PYCR2, QARS, QKI, RAB10, RAB11A, RAB11B, RAB35, RAB5C, RAB6A, RAB7A, RABL6, RAC1, RAC2, RACGAP1, RAD18, RAD21, RAD23A, RAD50, RAE1, RALA,
RALB, RALY, RAN, RANBP1, RANBP2, RANGAP1, RAP1B, RAP2B, RAVER1, RBBP4, RBBP5, RBBP7, RBCK1, RBM10, RBM12, RBM14, RBM15, RBM17, RBM39, RBM4, RBM45, RBM7, RBMX, RC3H2, RCC1,
RCC2, RCOR1, REPS1, RFC2, RFC3, RFC4, RFC5, RFWD3, RFX1, RFX5, RHEB, RIF1, RING1, RIOK1, RIPK1, RIPK2, RNF103, RNF11, RNF111, RNF115, RNF122, RNF125, RNF126, RNF128, RNF13,
RNF130, RNF152, RNF167, RNF168, RNF17, RNF182, RNF2, RNF32-DT, RNF43, RNF5, RNF8, RNH1, ROCK2, RPA1, RPA2, RPL10A, RPL12, RPL13, RPL13A, RPL14, RPL15, RPL17, RPL18, RPL19, RPL21,
RPL22, RPL23A, RPL24, RPL27A, RPL28, RPL29, RPL3, RPL31, RPL35, RPL36, RPL38, RPL4, RPL5, RPL6, RPL7, RPL7A, RPL8, RPLP0, RPLP2, RPN1, RPN2, RPS10, RPS13, RPS14, RPS15,
RPS16, RPS18, RPS19, RPS2, RPS23, RPS24, RPS25, RPS26, RPS27A, RPS3, RPS6KA4, RPS6KB2, RPS7, RPS8, RRAS, RSU1, RTCB, RTRAF, RUVBL1, RUVBL2, RXRB, SAR1A, SARDH, SARNP, SART1,
SCAF8, SCCPDH, SCP2, SCRIB, SCYL2, SEC22B, SEC23A, SEC23B, SEC24C, SEC31A, SEC31B, SEC61B, SEH1L, SENP3, SEPTIN11, SEPTIN2, SEPTIN7, SEPTIN9, SET, SETX, SF1, SF3A1, SF3A2, SF3A3, SF3B1,
SF3B2, SF3B3, SF3B4, SFI1, SFPQ, SFXN1, SGPL1, SH3RF1, SH3RF2, SHC1, SHOC2, SHPRH, SHROOM3, SIAH1, SIN3A, SIPA1, SLC25A1, SLC25A24, SLC25A3, SLC25A5, SLC2A1, SLC2A4, SLC3A2, SMAP2, SMARCA2,
SMARCA5, SMARCAD1, SMARCB1, SMARCC1, SMARCC2, SMARCD1, SMARCE1, SMC1A, SMC2, SMC3, SMC4, SMCHD1, SMN2, SMURF1, SMURF2, SNAP23, SNAP29, SNAPC4, SNAPIN, SND1, SNRNP200, SNRNP40, SNRNP70, SNRPA, SNRPA1,
SNRPB, SNRPB2, SNRPD1, SNRPD3, SNRPE, SNU13, SNUPN, SNW1, SNX12, SNX2, SNX5, SPEN, SPTAN1, SPTBN1, SQOR, SQSTM1, SREK1, SRI, SRM, SRP14, SRP19, SRP54, SRP68, SRP72, SRP9,
SRPK1, SRRM1, SRRM2, SRSF1, SRSF11, SRSF2, SRSF3, SRSF4, SRSF5, SRSF6, SRSF7, SRSF9, SSB, SSBP1, SSRP1, SSUH2, ST13, STAB1, STAG1, STAG2, STAMBP, STAMBPL1, STARD10, STAT3, STAT5B,
STIP1, STK24, STOM, STON2, STRAP, STUB1, STX4, STXBP3, STXBP5, SUB1, SUGT1, SUMO1, SUPT16H, SUPT5H, SUPV3L1, SYMPK, SYNCRIP, TAB1, TAB2, TAF1, TAF12, TAF15, TAF5L, TAF9, TAGLN2,
TALDO1, TANC2, TAOK1, TARDBP, TARS1, TAX1BP1, TBC1D4, TBL1XR1, TCP1, TFAM, TFRC, TGM2, THAP1, THOC1, THOC2, THRAP3, TIAL1, TICAM1, TICAM2, TK1, TKT, TLN1, TLN2, TLR3, TLR4,
TLR7, TLR8, TLR9, TMEM109, TMEM33, TMOD2, TMOD3, TMPO, TNF, TNFAIP2, TNFAIP3, TNPO1, TOP1, TOPORS, TOX4, TP53, TPD52, TPD52L2, TPM3, TPR, TPX2, TRAF2, TRAF6, TRAP1, TRAPPC3,
TRIM11, TRIM17, TRIM21, TRIM25, TRIM27, TRIM28, TRIM32, TRIM39, TRIM5, TRIM50, TRIM72, TRIP12, TRIP13, TRMT1L, TRRAP, TRUB1, TSG101, TSPAN8, TTC39B, TTC9C, TTK, TTLL12, TUBA1C, TUBA3E, TUBA4A,
TUBB, TUBB1, TUBB3, TUBB4B, TUBB6, TUBG1, TUBGCP2, TUBGCP3, TUBGCP4, TUFM, TWF1, TXLNG, TXNDC17, TYMS, U2AF1, U2AF2, U2SURP, UBA1, UBA5, UBB, UBC, UBE2B, UBE2D2, UBE2L3, UBE2M,
UBE2Q1, UBE2S, UBE2V1, UBE2V2, UBE3A, UBE3B, UBE3C, UBL4A, UBN1, UBR4, UCHL5, UCK2, UFD1, UMPS, UNC45A, UPF1, UPF2, USO1, USP10, USP14, USP15, USP24, USP39, USP48, USP49,
VAPA, VASP, VCAM1, VCL, VDAC1, VHL, VIM, VPS26A, VPS28, VPS33A, VPS33B, VPS35, VPS36, VPS51, VRK1, VSNL1, VTA1, WAPL, WDR18, WDR33, WDR5, WIZ, WRNIP1, WWP1, WWP2,
XIAP, XPO1, XPO5, XPO6, XPO7, XRCC5, XRCC6, XRN2, YBX1, YBX3, YEATS4, YES1, YLPM1, YTHDC2, YTHDF2, YWHAB, YWHAE, YWHAG, YWHAH, YWHAQ, YWHAZ, YY1, ZBTB7C, ZC3H15, ZC3HC1,
ZDHHC5, ZNF326, ZNF638, ZNRF1, ZNRF2, ZNRF3, ZNRF4, ZW10, ZYX
